CEP55
Homo sapiens, miEAA, miRTarBase mature

microRNAs (56):
- hsa-miR-6793-3p
- hsa-miR-103a-3p
- hsa-miR-411-5p
- hsa-miR-95-5p
- hsa-miR-454-3p
- hsa-miR-4668-3p
- hsa-miR-195-5p
- hsa-miR-148b-3p
- hsa-miR-3129-5p
- hsa-miR-19b-3p
- hsa-miR-192-5p
- hsa-miR-548x-5p
- hsa-miR-15a-5p
- hsa-miR-4698
- hsa-miR-301b-3p
- hsa-miR-301a-3p
- hsa-miR-605-5p
- hsa-miR-16-5p
- hsa-miR-130b-3p
- hsa-miR-15b-5p
- hsa-miR-27a-3p
- hsa-miR-4703-5p
- hsa-miR-514a-3p
- hsa-miR-6511a-3p
- hsa-miR-514b-3p
- hsa-miR-497-5p
- hsa-miR-148a-3p
- hsa-miR-1468-3p
- hsa-miR-6511b-3p
- hsa-miR-4797-3p
- hsa-miR-1244
- hsa-miR-155-5p
- hsa-miR-3942-5p
- hsa-miR-548f-5p
- hsa-miR-4264
- hsa-miR-6507-5p
- hsa-miR-936
- hsa-miR-548aw
- hsa-miR-4645-3p
- hsa-miR-4295
- hsa-miR-6792-5p
- hsa-miR-4474-5p
- hsa-miR-199b-3p
- hsa-miR-548aj-5p
- hsa-miR-199a-3p
- hsa-miR-1229-3p
- hsa-miR-130a-3p
- hsa-miR-215-5p
- hsa-miR-548g-5p
- hsa-miR-6838-5p
- hsa-miR-3658
- hsa-miR-3666
- hsa-miR-222-5p
- hsa-miR-19a-3p
- hsa-miR-424-5p
- hsa-miR-152-3p
